Organism: Mus musculus
Source: Mouse Genome Informatics, Mammalian Phenotype annotations of single-gene genotypes

Genes whose perturbation gives this phenotype (5):
- Pdzd8 (PDZ domain containing 8): Pdzd8<tm1b(EUCOMM)Wtsi>/Pdzd8<tm1b(EUCOMM)Wtsi> PMID:35227461
- Npas3 (neuronal PAS domain protein 3): Npas3<tm1Ewb>/Npas3<tm1Ewb> PMID:16190882
- Wasf1 (WASP family, member 1): Wasf1<Gt(VICTR37)1Kwak>/Wasf1<Gt(VICTR37)1Kwak> PMID:12716942
- Grn (granulin): Grn<tm1.1Hiok>/Grn<+> PMID:34130995
- Nfix (nuclear factor I/X): Nfix<tm1.1Rmg>/Nfix<+> PMID:30503862

Further genes annotated to more specific terms (2):
Chd7, Magee2

Phenotype: abnormal retrosplenial region morphology
any structural anomaly of one of the key brain regions required for cognitive functions, including episodic memory, navigation, imagination and planning for the future; the retrosplenial region can be divided into three parts, the retrosplenial granular cortex A, the retrosplenial granular cortex B and the retrosplenial dysgranular cortex; each subdivision of the retrosplenial cortex projects to a discrete terminal field in the hippocampal formation
Identifier: MP:0012489
Parent terms: is a abnormal cingulate gyrus morphology
Child terms with annotated genes: abnormal retrosplenial granular cortex morphology (2)
